# diet induced thermogenesis

Organism: Bos taurus
Source: Gene Ontology annotations
Aspect: biological process
Evidence codes: IEA electronic annotation; ISS sequence or structural similarity

The process that results in increased metabolic rate in tissues of an organism. It is triggered by the detection of dietary excess. This process is achieved via signaling in the sympathetic nervous system.

Genes annotated directly (5):
- SCT (secretin): involved in, IEA; ISS
- APPL2 (adaptor protein, phosphotyrosine interacting with PH domain and leucine zipper 2): involved in, IEA
- OMA1 (OMA1 zinc metallopeptidase): involved in, ISS
- UCP1 (uncoupling protein 1): involved in, IEA
- SORL1 (sortilin related receptor 1): involved in, IEA

Identifier: GO:0002024
Parent terms: is a adaptive thermogenesis; part of response to dietary excess
